Phenotype: decreased misfolded glycoprotein degradation during vegetative growth
Species: Schizosaccharomyces pombe
Database: PomBase single-locus phenotype annotations
Description: A cellular process phenotype observed in the vegetative growth phase of the life cycle in which the occurrence of misfolded glycoprotein degradation is decreased.
Identifier: FYPO:0001146
Synonyms: decreased misfolded glycoprotein catabolic process during vegetative growth; decreased misfolded glycoprotein catabolism during vegetative growth; reduced misfolded glycoprotein degradation during vegetative growth
Parent terms: is a abnormal protein degradation during vegetative growth

Genes whose perturbation gives this phenotype (5):
- hrd1 (synviolin family ubiquitin-protein ligase Hrd1): hrd1delta (deletion, Western blot assay) PMID:22083275
- hrd3 (HRD ubiquitin ligase complex subunit): hrd3delta (deletion, Western blot assay) PMID:22083275
- mnl1 (alpha mannosidase Mnl1): mnl1delta (deletion, Enzyme assay data) PMID:16079177
- mns1 (mannosyl-oligosaccharide 1,2-alpha-mannosidase): mns1delta (deletion, Enzyme assay data) PMID:16079177
- ubc7 (ubiquitin-conjugating enzyme Ubc7): ubc7delta (deletion, Western blot assay) PMID:22083275
